# PD226585

Organism: Homo sapiens
Source: Probes & Drugs

Targets (24):
- ALDH1A1 (aldehyde dehydrogenase 1 family member A1): biochemical pActivity 5.4
- ALOX15 (arachidonate 15-lipoxygenase): biochemical pActivity 4.6
- ATG4B (autophagy related 4B cysteine peptidase): biochemical pActivity 5.0
- CBX2 (chromobox 2): biochemical pActivity 5.07
- ESR2 (estrogen receptor 2): biochemical pActivity 5.01
- FFP: biochemical pActivity 4.9
- GFER (growth factor, augmenter of liver regeneration): biochemical pActivity 6.11
- GLMU: biochemical pActivity 4.09
- HPGD (15-hydroxyprostaglandin dehydrogenase): biochemical pActivity 4.55
- HSD17B10 (hydroxysteroid 17-beta dehydrogenase 10): biochemical pActivity 4.85
- IMPA1 (inositol monophosphatase 1): biochemical pActivity 4.9
- KDM4E (lysine demethylase 4E): biochemical pActivity 4.55
- KMT2A (lysine methyltransferase 2A): biochemical pActivity 4.55
- L3MBTL1 (L3MBTL histone methyl-lysine binding protein 1): biochemical pActivity 5.35
- MAPT (microtubule associated protein tau): biochemical pActivity 4.72
- MEN1 (menin 1): biochemical pActivity 4.55
- NCOR2 (nuclear receptor corepressor 2): biochemical pActivity 5.86
- PLA2G1B (phospholipase A2 group IB): biochemical pActivity 4.91
- POLB (DNA polymerase beta): biochemical pActivity 5.5
- PPARG (peroxisome proliferator activated receptor gamma): biochemical pActivity 5.86
- RECQL (RecQ like helicase): biochemical pActivity 4.92
- RXFP1 (relaxin family peptide receptor 1): biochemical pActivity 4.9
- TDP1 (tyrosyl-DNA phosphodiesterase 1): biochemical pActivity 5.45
- TGR: biochemical pActivity 6.15
